Disease: Hip circumference
Species: Homo sapiens
Database: DisGeNET, all sources
UMLS: C0562350
Class: Clinical Attribute

Score 0.1 to 0.3 (68):
ADCY3, ADCY9, ATP2A1, BDNF, CALCR, CYP17A1, DGKG, BRINP1, EBF1, EPB41L1, ETV5, EVI2B, FOXO3, GIPR, GNA12, GNAT2, MC4R, MCM6, MYH9, NF1, NOTCH4, NPC1, PRKD1, CLIP1, TCF7L2,
TFAP2B, TOP2A, HMGA2, GDF5, H2BC7, NRXN3, DLEU1, ANAPC10, FAF1, COBLL1, FAIM2, PDXDC1, PLXND1, ZC3H4, LTN1, RMC1, TNNI3K, SFMBT1, BLTP3A, LIN7C, ADAMTSL3, ZFAT, FTO, CCDC92, ZRANB3,
L3MBTL3, KIRREL3, RSPO3, SLC39A13, STX1B, MACROD2, AMZ1, TTC39B, DNAH10, DLEU7, ZBTB38, CADM2, SBK1, BDNF-AS, DNAH10OS, ADAMTS9-AS2, FPGT-TNNI3K, LINC02251
